# PRKDC (protein kinase, DNA-activated, catalytic subunit)

Organism: Homo sapiens
Source: KEA3, mentha library
Content: binding partners from mentha

Interacting proteins (269):
ABL1, ADRB2, AHSA1, AICDA, AIRE, AKT1, AKT2, AKTIP, ALOX15, ANAPC2, AP1B1, AP2M1, APEX1, APLF, AR, ARHGEF6, ASB5, ATG101, ATG4C, ATM, ATOH1, ATRIP, ATRX, AUP1, BAG3,
BECN1, BIRC5, BMI1, BRCA1, C1D, CAMKK2, CASP2, CASP3, CBX3, CCDC8, CCNB1, CCNC, CD81, CDC5L, CDC73, CDK2, CDK8, CENPA, CFTR, CHAF1A, CHD1L, CHEK1, CHEK2, CHUK, CIB1,
CLK1, CLN3, COPS5, CRY1, CRY2, CSNK2A1, CTDP1, CUL3, CUL5, CWC27, CYLD, DCAF1, DCLRE1B, DCLRE1C, DDA1, DDX5, DHX38, DHX9, DNAJC7, E2F3, E4F1, EED, EFTUD2, EGFR, EIF2S2,
EIF4EBP1, ELAVL1, ELP1, EMD, EP300, ERG, ESR1, ESR2, ETS1, ETV1, FAF2, FBXO6, FN1, FOXRED2, FZR1, GABARAP, GABARAPL1, GABARAPL2, GOLPH3, GRB2, GRK5, GSK3A, GSK3B, GZMB, H1-1,
H1-2, H2AX, H3-3B, H3C12, HDAC11, HDAC3, HDGF, HDLBP, HNRNPA1, HNRNPC, HOXB7, HSF1, HSP90AA1, HSP90AB1, HSPA5, HSPA8, IGFBP3, IKBKB, IKBKG, ILF2, ILF3, ILK, IQCB1, ISG15, ITGA4,
JUN, KAT2A, KAT5, KAT8, LGR4, LIG4, LMNA, LPAR4, LRRK2, LYN, MAP1LC3A, MAP1LC3B, MAP3K3, MAPK8, MAPK9, MBP, MCM2, MDC1, MED13, MEX3C, MGMT, MKNK1, MLH1, MRE11, MSH6,
MSL3, MTNR1B, MYC, NBN, NCF1, NCF2, NCF4, NCOA6, NFKB1, NFKB2, NFKBIE, NIPSNAP2, NOS2, NOTCH1, NR1H4, NR3C1, NR5A1, NUP107, NUP35, NUP85, OBSL1, PAN2, PARP1, PCNA, PDX1,
PGR, PHGDH, PHKG2, PIDD1, PINK1, PMS2, PNKP, POT1, POU2F1, POU5F1, PPEF1, PPP2CA, PPP6C, PPP6R1, PPP6R2, PPP6R3, PRKAB2, PRKCD, PRKDC, PRPF8, PTER, RAD17, RAD21, RANBP2, RARA,
RASSF1, RBBP8, RBM25, RECQL5, RELA, RELB, RIPK3, RIPK4, RNF144A, RPA1, RPA2, RPA3, RPS11, RUVBL1, RYK, SAP25, SF3B6, SHC1, SIRT6, SIRT7, SKI, SMARCA5, SMARCAD1, SNW1, SP1,
SPI1, SRF, SRP14, SRP54, SRSF10, STAU1, SUMO2, TELO2, TERF1, THOC6, THRA, THRB, THYN1, TINF2, TNFRSF1A, TNFRSF1B, TOP1, TOP2A, TP53, TPR, TPTE, TRA2B, TRADD, TTI1, TTI2,
U2AF2, UBAC2, UBE2I, UBXN6, USF1, VCAM1, WRN, XPA, XRCC1, XRCC4, XRCC5, XRCC6, YBX1, YWHAB, YWHAG, YWHAQ, YWHAZ, YY1, ZIC2
